# regulation of smooth muscle cell migration

Organism: Gallus gallus
Source: Gene Ontology annotations
Aspect: biological process
Evidence codes: IEA electronic annotation

Any process that modulates the frequency, rate or extent of smooth muscle cell migration.

Genes annotated directly (1):
- SORL1 (sortilin related receptor 1): involved in, IEA

Further genes annotated to more specific terms (17):
A0A8V0XYB6, ADAMTS1, ADIPOQ, BMPR1A, CORO1B, DOCK4, DOCK5, DOCK7, IGF1, IGFBP5, MEF2C, NR4A3, PDGFB, PDGFRB, S100A11, SLIT2, TRIB1

Identifier: GO:0014910
Parent terms: is a regulation of cell migration
Regulates: regulates smooth muscle cell migration
Child terms with annotated genes: positive regulation of smooth muscle cell migration (10); negative regulation of smooth muscle cell migration (8); regulation of smooth muscle cell chemotaxis (2); regulation of vascular associated smooth muscle cell migration (8)
